Organism: Homo sapiens
Source: Gene Ontology annotations
Aspect: biological process
Evidence codes: IDA direct assay; ISS sequence or structural similarity; TAS traceable author statement

Genes annotated directly (3):
- DYRK1A (dual specificity tyrosine phosphorylation regulated kinase 1A): involved in, IDA (has input MAPT; occurs in neuron) PMID:25556849
- MARK2 (microtubule affinity regulating kinase 2): involved in, ISS PMID:24251416
- PPP2CB (protein phosphatase 2 catalytic subunit beta): involved in, TAS PMID:16262633

Further genes annotated to more specific terms (4):
- CLU (clusterin)
- SORL1 (sortilin related receptor 1)
- MIR219A1 (microRNA 219a-1)
- APOE (apolipoprotein E)

GO term: regulation of neurofibrillary tangle assembly
Any process that modulates the frequency, rate or extent of neurofibrillary tangle assembly.
Identifier: GO:1902996
Synonyms: regulation of neurofibrillary tangle formation
Parent terms: is a regulation of inclusion body assembly
Regulates: regulates neurofibrillary tangle assembly
Child terms with annotated genes: negative regulation of neurofibrillary tangle assembly (2); positive regulation of neurofibrillary tangle assembly (2)
